positive regulation of organelle organization
Homo sapiens, Harmonizome dataset GO Biological Process Annotations

Any process that increases the frequency, rate or extent of a process involved in the formation, arrangement of constituent parts, or disassembly of an organelle. (Gene Ontology, GO_0010638)

Link: http://amigo.geneontology.org/amigo/term/GO:0010638
Set type: biological process
Association: gene-biological process associations from curated gene annotations
Measurement: association by literature curation

Genes (360):
ABI2, ACTR2, ACTR3, ACTR3B, ACTR3C, AKT1, AKT2, ALOX15, AMBRA1, ANK1, ANXA1, ANXA2, APC, APOA1, ARF6, ARHGEF10, ARHGEF15, ARHGEF5, ARID5A, ARL2, ARPC1A, ARPC1B, ARPC2, ARPC3, ARPC5,
ARPC5L, ARRB1, ASXL2, ATP5IF1, ATRX, AURKA, BAD, BAG4, BAIAP2L1, BAK1, BAX, BBS4, BCAS3, BCL2, BCL2L11, BCL6, BECN1, BID, BIK, BMF, BMP10, BNIP3, BRAF, BRCA1, BRD7,
BRK1, BTC, C15orf62, C1QBP, C2CD5, CAMK2B, CAPG, CARMIL1, CASP8, CAV3, CCL11, CCL21, CCL24, CCL26, CCN2, CCNB1, CCR7, CD28, CDC42EP1, CDC42EP2, CDC42EP3, CDC42EP4, CDC42EP5, CDK5, CDK9,
CDKN1B, CEP295, CFL1, CFL2, CIDEB, CLIP1, CLTRN, CNOT1, CNOT2, CNOT6, CNOT6L, COA3, COA8, CSF2, CSF3, CTBP1, CTNNB1, CTR9, CTTN, CUL3, CYFIP1, DAZL, DHX36, DLG1, DLGAP5,
DMRT1, DMRTC2, DNM1L, DNMT1, DNMT3B, DOC2B, DRD3, DSTN, DYNLL1, DYNLL2, E2F1, EDN1, EDN3, EED, EGF, ELAPOR1, EPGN, EPHA1, EREG, ESPL1, EVL, F2RL1, FAM162A, FER, FES,
FGF8, FHOD1, FIS1, FMN1, FOXP3, FUZ, GCG, GPER1, GPR65, GRB2, GSK3A, GSK3B, GSN, GZMB, H1-5, HAP1, HAX1, HCK, HOXA13, HRAS, HRK, ICAM1, IGF1, IGF1R, IGF2,
IL1A, IL1B, IL5, INS, INSR, IQGAP2, ITGB1BP1, JARID2, JDP2, JMY, KATNB1, KIRREL1, KISS1R, KMT2A, LCP1, LIF, LIMK1, LMAN1, LPIN1, LRP5, MAP3K1, MAPK3, MAPK8, MAPT, MARCHF5,
MEN1, MFF, MGARP, MIEF1, MIEF2, MLLT11, MLST8, MMP9, MOAP1, MPV17L2, MSX1, MSX2, MTF2, MTOR, MTSS1, MUC1, MUL1, MYB, MYLK3, MYOC, NAP1L2, NCK1, NCK2, NCKAP1, NCKAP1L,
NCOR1, NES, NEUROG1, NF2, NIPBL, NMT1, NOS1, NOX4, NPHS1, NPM2, NSMCE2, NSUN4, NTF3, NTRK3, NUSAP1, OGT, P2RX7, PAF1, PAK1, PAN3, PARK7, PAX7, PAXBP1, PAXIP1, PDCD5,
PDCD6IP, PDGFB, PDGFRB, PDXP, PFDN2, PFN1, PFN2, PHF1, PHF19, PHIP, PINK1, PIWIL2, PLA2G6, PLAUR, PLCB1, PLEK, PLK1, PLK4, PLXNA3, PMAIP1, POT1, PPARGC1A, PPIF, PPM1E, PPM1F,
PPP3CC, PPP3R1, PRDM9, PRKCE, PRKD1, PRKD2, PRKN, PROX1, PSRC1, PTEN, PTK2B, PYCARD, RAB3GAP1, RAB3GAP2, RAC1, RALB, RAPGEF3, RB1, RCC2, RGCC, RGS2, RHOA, RICTOR, RNF20, RNF40,
ROCK2, RPS6KA4, RPS6KA5, RTF1, RUVBL2, S100A10, SART3, SCIN, SDC1, SDC4, SDCBP, SEMA5A, SERPINF2, SFN, SFRP1, SH2B1, SIRT1, SIRT2, SKIC8, SLAIN2, SMAD3, SMC5, SNAI2, SNW1, SORBS3,
SPAST, SPIRE1, SPIRE2, SRC, SREBF1, STMN2, STOML2, STX18, SURF4, SYNPO, SYT1, SYT3, TAC1, TACR1, TAL1, TEK, TENM1, TERF2, TFDP1, TGFA, TGFB1, TINF2, TMED9, TNF, TNFSF10,
TNKS, TNKS2, TP53, TPM1, TPR, TRIM27, TRPV4, TSG101, UBE2B, UBE2C, UBE2N, UQCC1, UQCC2, VASP, VEGFA, VIL1, VPS37B, VPS4A, VPS4B, WAS, WASF1, WASHC1, WASL, WBP2, WHAMM,
WNT11, WNT4, WNT5A, YWHAB, YWHAE, YWHAG, YWHAH, YWHAQ, YWHAZ, ZNF205
